Relations of Homo sapiens IL1RL1 in curated interaction databases, through Pathway Commons

IL1RL1 interacts with APP (BioGRID) [PMID 21832049]; ASGR2 (IntAct/BioGRID) [PMID 32296183]; CFTR (IntAct) [PMID 36012204]; CLEC12B (IntAct/BioGRID) [PMID 32296183]; CLEC2D (IntAct/BioGRID) [PMID 32296183]; CLEC7A (IntAct/BioGRID) [PMID 25416956]; CREB3L1 (IntAct/BioGRID) [PMID 32296183]; GPR152 (IntAct/BioGRID) [PMID 32296183]; GPR42 (IntAct/BioGRID) [PMID 32296183]; HRAS (BioGRID) [PMID 30655611]; IL33 (IntAct/DIP/BioGRID/HPRD) [PMID 16286016, 19439663, 19559631]; IRAK1 (BioGRID) [PMID 16286016]; IRAK4 (IntAct/BioGRID) [PMID 16286016]; MCFD2 (IntAct/BioGRID) [PMID 32296183]; MYD88 (IntAct/BioGRID/HPRD) [PMID 15004556, 16286016]; SIGLEC12 (IntAct/BioGRID) [PMID 32296183]; SLC38A1 (IntAct/BioGRID) [PMID 32296183]; TIRAP (HPRD) [PMID 15004556]; TMED1 (BioGRID/HPRD) [PMID 8621446]; TRAF6 (IntAct/BioGRID) [PMID 16286016]; TSPAN18 (BioGRID) [PMID 32296183]; YIPF6 (IntAct/BioGRID) [PMID 32296183].
IL1RL1 is in a complex with IL1RAP (CORUM) [PMID 20200353]; KIT (CORUM) [PMID 20200353].